Organism: Homo sapiens
Source: ChEA3 tissue library, breast
Content: genes co-expressed with the factor in samples of this tissue

Co-expressed genes (300):
TCF23, IDO2, ZNF554, GTF2IP7, VSIG1, C2orf81, KIF6, CA5A, C2orf92, ZNF793, OLA1P3, ZNF383, ZNF556, MS4A10, LRRC57, MORN3, ZNF850, USHBP1, RAD51D, RPS6KA5, RP5-859M6.1, KCNA7, FAM9B, SPACA9, ZIM3,
RP11-307A17.2, LASP1NB, SAG, LRTOMT, CEACAM22P, ZNF396, NMNAT1, TSPAN10, NPFFR1, PRKN, CNR2, CASP16P, CA14, RP11-111M22.2, RP11-124D2.7, SLC35E3, RP11-2I17.1, HYKK, CTD-3088G3.8, DRAXIN, HINFP, RP11-58E21.1, C5AR2, RP1-296G17.3, GEMIN6,
CYB5R5, FRMPD1, PSPN, ZNF674, ZNF716, WDR31, ZNF506, FBXO48, SLC4A5, AC110926.4, CLNK, AICDA, NANOG, C17orf75, MTO1, SPEF2, PCDHGA6, HAP1, PLCXD1, IZUMO1, DAPK2, PRND, GMEB1, RP11-10O17.1, HAMP,
HYAL4, BNIP3P28, SLC36A2, ZNF766, ATP1A4, PCDHB1, ZNF483, ZNF549, TMEM266, CHST6, NLRP12, CHST12, OR7D2, ACBD7, AP4S1, FOXL2NB, SNX29P2, MAST1, CTD-2521M24.4, EFCAB11, ZNF829, INMT, MOGAT3, KCNG4, METTL2B,
LRRTM4, CFAP221, TSLIG3C, RP11-169L17.3, CRX, TYRO3, SEC14L6, RP11-1348G14.1, ZNF345, HRH4, AGBL4, PNLIPRP1, LRRC19, ZNF713, PATE4, ZNF321P, MYT1L, RP13-198D9.4, ZNF347, CSF2RA, AP006285.1, AP006285.2, ZNF283, KCTD19, RILPL2,
FAM153B, DNAL1, CHRNA7, RASEF, SMIM31, KIR3DX1, LRMDA, CATSPERG, ZNF154, DACT3, ZNF490, AK9, DPY19L2P2, RNF125, APOC1P1, ZBTB25, TCEANC2, MSANTD1, CEP112, MCF2L2, IGHVII-30-43, TMEM236, CCNB3P1, ZBTB8A, SLC26A8,
AS3MT, TLCD2, ZNF891, PPP5D1P, LRRC36, ZNF844, GPR82, SCN3B, XKR4, ZNF765, UQCRHL, RP11-339B9.1, MTFMT, ATCAY, ZNF684, ZDHHC24, GALR1, MYL10, AC092933.4, GTF2IRD2, CCL16, ZNF70, RP11-308D16.2, RP11-231P20.2, TMEM192,
SIGLEC8, TMEM116, ZKSCAN3, CRPPA, CYP3A5, BCL2L14, RAD9B, FCAR, CCR4, ZNF835, CCDC30, GABPB2, LYRM7, AC156455.2, LRRC2, PCDH11Y, NOS1, MPLKIP, RP11-570L14.1, ABRAXAS1, ARIH2OS, NOS2P3, NPHP1, UPB1, CCDC38,
KLRD1, DNAH9, ZNF8, MTCO1P25, ABHD12B, RP11-646I6.3, OPRD1, RPS6P20, CACNG8, MOBP, ZNF774, ZFP14, ACOT11, PKD1L2, OR1AB1P, RP11-153I24.5, SLC19A4P, RP11-444E17.6, ATP6V0A2, NME6, ANKS4B, XPNPEP3, DLEU1, SLC24A4, RASGRP3,
CCDC163, DNAI4, FAAP24, SLC47A1, DHODH, AC009967.3, DCDC1, CCDC158, OTUD6A, CTC-281F24.3, CCDC27, RP11-15G8.1, NKAP, RSPH10B2, WTIP, CELA2A, ZNF568, AC025335.1, RPL21P135, RP11-266I3.1, TAC4, SLC25A16, ART4, C15orf40, MRPS17P1,
IRAK1BP1, NDST3, SCAI, TRMT9B, FBXW10, CHRNB4, ASB18, ABHD1, PLA2G4C, HELB, LRRC74B, ACTL11P, RPLP0P2, RP11-286N22.8, RP11-455G16.1, BSND, ZNF583, OPA3, ZNF430, ZNF225, ZNF726, YIPF4, MAS1, CFAP97D1, TVP23C,
GPAA1P2, ZNF445, AL354828.2, ABHD18, MED9, RSPH3, DDX25, FAM221A, SLC7A14, BNIP3P37, SFI1, EXD1, CFAP92, CFAP74, CDHR4, CRYBB2P1, ANKRD30BP2, TCERG1L, MEIOC, TRIM73, ALG14, ZNF605, C3orf62, SLC27A5, MDS2

Transcription factor: ZNF665 (zinc finger protein 665)
